# GFI1B (growth factor independent 1B transcriptional repressor)

Organism: Homo sapiens
Source: UniBind robust binding sites
Method: ChIP-seq peaks with a well-placed motif match, within 1000 bases of a transcription start site; from most of the collection's experiments

Genes with a site, most supported first (1106):
RNU5D-1, ALG14, SARS1, MOV10, LOC124904613, TIGAR, LINC02366, H4C16, FBXO21, SMIM2-AS1, FMN1, PKM, ZNF580, ACVR2A, ENSG00000241754, AC097372.1, LRP11-AS1, TMEM243, RABGAP1, ENSG00000286718, NBPF1, ID3, S1PR1, ENSG00000225938, MIR5698,
IFI16, CAMSAP2, NEK2-DT, IBA57-DT, MIR4428, RASSF4, TMEM72-AS1, AL353801.3, PI4K2A, PATL1, ANKRD13D, LRRC32, ENSG00000250519, H2AX, MSANTD2, MSANTD2-AS1, RASSF8-AS1, LINC02391, APPL2, AC078874.1, SSH1, NAA16, ANG, MRPL52, SLC7A8,
ENSG00000289531, LYSET, MOAP1, ENSG00000259066, CDC42BPB, ENSG00000289207, RNU5B-1, IMPA2, RNA5SP465, ZNF575, NKPD1, ENSG00000226819, IL1R1, NPHP1, ENSG00000280105, AC067945.2, TMEM237, AC007279.2, ENSG00000252096, OSER1, OSER1-DT, ITSN1, CRYZL1, LINC01694, MCM3AP,
YBEY, CIMIP4, QTRT2, CCDC191, LINC00880, ECT2, HES1, ENSG00000289385, ATP13A3, ENSG00000233058, ENSG00000288589, CLOCK, C5orf34, AC114956.1, ENSG00000288892, ENSG00000253852, UBTD2, BOD1, HCG11, AGPAT1, PI16, FAM135A, FAM135A-AS1, ENSG00000279289, ENSG00000280890,
ERV3-1, NUB1, ESCO2, RNU6-1276P, ENSG00000226098, WWP1, SMARCA2, FAM87B, ENSG00000290784, ERMAP, NFIA, PDZK1, B3GALNT2, TUBB8, CCSER2, BMPR1A, AC067750.1, RRP12, PGAM1, NT5C2, SLC15A3, RAD52, AKAP3, NDUFA9, ENSG00000255639,
CLEC4A, HDAC7, ENSG00000289878, ENSG00000280734, TRAJ41, COX16, ADAM21, SYNJ2BP, SYNJ2BP-COX16, GPR65, AC100830.2, AC100830.3, RNU5A-1, SCAPER, WDR73, RABEP2, HERPUD1, NATD1, RAB34, RPL23A, AC023389.1, RGS9, ENSG00000267737, TIMP2, RNU6-316P,
CABYR, ATP8B1-AS1, ENSG00000288906, ENSG00000267174, AC018761.1, RTBDN, TPM4, FKBP8, SERTAD1, AC010271.2, PPP2R1A, FBXO11, LOC100506235, ENSG00000229805, AC012355.1, CAPN10, CAPN10-DT, FARP2, PPP1R16B, NCOA3, RIPOR3, ATP5F1E, ENSG00000289837, DLEC1, RAD54L2,
LINC00881, ENSG00000289409, AC069213.1, NELFA, FRYL, ENSG00000272969, CCNG2, HNRNPD, ENSG00000272677, ENSG00000248394, AC097658.3, TRIO, RGMB, RGMB-AS1, TRIM26, VEGFA, AL136131.3, LOC124901407, TMEM181, SFT2D1, LOC100289495, ENSG00000228974, ENSG00000259826, AC245164.2, TNFRSF10B-AS1,
ENSG00000202360, THEM6, LNCOC1, FRG1HP, ENSG00000290588, RERE, CASZ1, RNU5E-1, AL021155.5, DDI2, SCMH1, ENSG00000230138, CDC14A, EXTL2, SLC30A7, AC104506.1, DPH5-DT, ENSG00000226822, TAF13, NBPF20, RNVU1-2, MIR6077, PSMB4, POGZ, AIM2,
MPZL1, ENSG00000270711, RHEX, ENSG00000285417, IARS2, ENSG00000280157, AL136379.1, LYST, VIM, VIM-AS1, ANKRD26, NCOA4, ENSG00000289592, ZNF503, ZNF503-AS2, TM9SF3, IFITM3, AC136475.5, AC090559.2, WDR74, SLC35F2, RAB39A, AP000757.2, UBE4A, HYLS1,
APOLD1, SOX5, INTS13, FGFR1OP2, PCED1B-AS1, ENSG00000269514, ENSG00000289854, LINC03235, LRIG3, LRIG3-DT, CAPS2, RN7SKP11, POLR3B, SLITRK1, TM9SF2, ENSG00000270433, NFATC4, AL161663.2, SPRED1, CTDSPL2, ENSG00000259595, DMXL2, ZNF609, DPP8, TLNRD1,
LOC128071545, NR2F2-AS1, SPNS1, ENSG00000261067, ENSG00000284649, CDIPT, CDIPTOSP, AC120114.2, SEZ6L2, ASPHD1, LOC100421259, ENSG00000288801, NOL3, LINC02139, RPA1, SMYD4, COX10, COX10-DT, SLC25A39, LOC124904009, MSI2, RNF43, MIR4729, ACTG1, ENSG00000289182,
TGIF1, RAB12, GNAL, AP005137.2, ENSG00000267597, BCL2, PRKACA, ADGRE3, HACL2, AP1M1, AC020911.3, BST2, BISPR, NR2C2AP, ZNF527, YIF1B, AC092306.1, LILRB3, ENSG00000267265, SYT5, ID2, WDR43, AC010883.1, MTIF2, RETSAT,
ELMOD3, ST3GAL5, ENSG00000232504, ENSG00000290104, FAM178B, DARS1-AS1, ENSG00000228236, DHRS9, ENSG00000287149, CALCRL, STK17B, LOC107985984, RNU2-56P, RPS15AP1, TRPC4AP, ADNP, USP16, AF129075.2, HSF2BP, RRP1B, UFD1-AS1, C22orf39, ENSG00000227838, GGA1, CSNK1E,
MRTFA, HEMK1, DCAF1, AC097015.1, RIOX2, ENSG00000251614, RPL22L1, RNF168, NUDT9, TRAM1L1, LUCAT1, CAST, PGGT1B, AC008494.3, FEM1C, TNFAIP8, ALDH7A1, KDM3B, SOX4, TRIM38, AL662873.1, HLA-E, BRD2, AL645941.1, DST,
ENSG00000231441, CCNC, SERAC1, GTF2H5, EZR, EZR-AS1, PSMB1, TBP, TRGV2, AC003991.1, RNU6-842P, TGS1, TMEM68, LOC101927245, ENSG00000253320, TRIB1, MYC, HSF1, SLC1A1, DNAJB5, DNAJB5-DT, DAPK1, ENSG00000259953, FNBP1, AL136141.1,
GFI1B, MID1, CUL4B, MCTS1, AURKAIP1, MORN1, RER1, ACOT7, AL359881.2, ENO1, ENO1-AS1, ENSG00000289914, KIF1B, SPEN, SH2D5, AL663074.1, LINC00339, LINC01635, ENSG00000289694, ELOA-AS1, AL445648.1, AL391650.2, UBXN11, ARID1A, AL512408.1,
ENSG00000290006, AHDC1, AL136115.1, AL356379.2, RNU5F-1, MAST2, CDKN2C, LINC02777, HSD52, RPL19P3, CACHD1, GNG12-AS1, WLS, ENSG00000289881, LINC02788, TGFBR3, GFI1, EVI5, FNBP1L, BCAR3, MIR760, AL049796.1, ARHGAP29, ABCD3, AC118469.2,
DPYD-AS1, DPH5, PRPF38B, ENSG00000290126, ELAPOR1, CFAP276, CD53, IGSF3, NBPF8, RNVU1-4, RNVU1-2A, RNVU1-14, AC245014.3, ENSG00000206828, LINC00869, VPS45, ENSG00000285184, CIART, ENSG00000289041, CTSS, AL391069.1, TDRKH, TDRKH-AS1, S100A11, SLC27A3,
CRABP2, ENSG00000279430, UFC1, B4GALT3, FCGR2A, FCRLA, RGS2, ENSG00000288925, TMCC2, RNU5A-8P, RD3, AC105275.1, EPRS1, MIR194-1, MTARC1, ENSG00000286231, ENSG00000275406, DISC1, ENSG00000229291, WDR37, AL357833.1, LOC124902573, LOC105376412, CDC123, ENSG00000235410,
MEIG1, ENSG00000279631, KIAA1217, MAP3K8, ENSG00000289874, ENSG00000289412, NRP1, CREM, TIMM23B-AGAP6, TIMM23B, PARG, SGMS1, ENSG00000226200, CSTF2T, CISD1, ANK3, AL592430.2, HNRNPH3, PBLD, LRRC20, SGPL1, ENSG00000289738, PTEN, HHEX, PLCE1,
TLL2, LCOR, RPS15AP29, SFR1, MCMBP, MIR3941, ZNF143, RRAS2, CALCB, PIK3C2A, MRGPRX2, SPI1, MS4A4A, CYB561A3, BSCL2, RNU2-2, CDCA5, ZFPL1, CAPN1, CAPN1-AS1, TALAM1, AP006287.2, BRMS1, PPP6R3, LOC100421622,
POLD3, SERPINH1, EED, ENSG00000261645, PANX1, MRE11, ANKRD49, CWC15, KDM4D, ENSG00000270578, ENSG00000270689, YAP1, YAP1-DT, BIRC3, NCAM1, CADM1, BUD13, BUD13-DT, SIDT2, HMBS, CBL, AP003501.1, ENSG00000289832, AC005293.1, ITFG2,
ITFG2-AS1, ENSG00000258325, TULP3, NCAPD2, MRPL51, GAPDH, P3H3, RPS20P29, FOXJ2, RIMKLB, LOC105369728, ENSG00000291107, GABARAPL1, KLRK1-AS1, STYK1, DUSP16, AEBP2, RECQL, GOLT1B, DDX11, DDX11-AS1, CPNE8, PRICKLE1, AC024257.5, LMBR1L,
TUBA1B, ENSG00000258017, KRT8, KRT18, HOTAIR, TIMELESS, STAT6, DDIT3, LOC128125814, HMGA2, LGR5, SLC6A15, AMDHD1, CCDC38, AC007513.1, AC079384.2, HRK, LOC105370024, RNU4-2, COQ5, AC069209.1, AC069209.2, ENSG00000280138, UBC, MIR5188,
ENSG00000234685, ENSG00000262619, ENSG00000237263, ENSG00000226519, ZC3H13, CPB2-AS1, ESD, SUCLA2, NUDT15, KCNRG, AL158195.1, FARP1, ENSG00000287330, MIR8073, ING1, ARHGEF7, AL353704.1, PCID2, CUL4A, UPF3A, OR11G2, ENSG00000259130, TRAV21, ADCY4, RNU6-7,
AL161665.2, RNU6-8, MBIP, AL132857.1, AL162464.1, FBXO33, LOC105370460, ERO1A, AL161757.5, PALS1, ENSG00000289626, VASH1, IRF2BPL, AC007686.3, STON2, DICER1, LINC02280, GPR132, PACS2, SLC12A6, Y_RNA, EXD1, CHP1, AC018926.1, ENSG00000259285,
TPM1, LINC02205, UACA, CCDC33-AS1, MORF4L1, ENSG00000272888, ENSG00000289200, ENSG00000289464, SELENOS, ENSG00000277142, STUB1, GFER, MYH11, AC099518.6, AC005632.6, UBFD1, EARS2, IL4R, AC106739.1, SH2B1, AC133550.3, PAGR1, NUTF2, CYB5B, ENSG00000279123,
MAF, WDR81, MIR22HG, CXCL16, RABEP1, SHBG, SAT2, SNORD118, ARHGAP44, ARHGAP44-AS1, LINC02693, RNU6-920P, AC104984.3, AC138207.9, COPRS, RFFL, TAF15, AC015849.2, PIGW, SYNRG, AC243585.2, CASC3, SMARCE1, AC073508.3, NKIRAS2,
DNAJC7, ATP6V0A1, AC100793.4, LSM12, ENSG00000291175, HOXB3, HOXB7, HOXB8, ITGA3, PICART1, MILR1, MAP2K6, RN7SL236P, SLC26A11, SGSH, ARHGDIA, COLEC12, LOC124900410, GREB1L-AS1, ZNF521, AQP4-AS1, PCAT18, SMAD2, LINC01775, KHSRP,
SLC25A23, FCER2, CERS4, MARCHF2, CDKN2D, AC018761.2, CALR, TRMT1, ZSWIM4, MED26, ENSG00000141979, LINC00662, LINC02987, ENSG00000288731, ENSG00000289246, ZBTB32, ZFP30, ENSG00000267319, RASGRP4, PAF1, MED29, ZNF546, ENSG00000279759, ERF, ENSG00000268643,
PLAUR, ENSG00000279407, CCDC61, AC008687.2, PRMT1, KLKP1, ZNF880, OSTCP3, MIR1283-1, ZNF417, ENSG00000269476, RPS5, MIR4754, ENSG00000267858, VSNL1, PFN4, FAM228B, ENSG00000286707, SNX17, MEMO1, ENSG00000227028, ACYP2, ENSG00000289065, PUS10, PEX13,
SMANTIS, ADD2, ENSG00000234521, AC068616.3, GGCX, VAMP8, CNNM3, ENSG00000289135, SULT1C2, SEPTIN10, SOWAHC, ENSG00000270798, ENSG00000287115, MAP3K20, SPATS2L, RAPH1, CMKLR2, PTH2R, ENSG00000233143, DNPEP, RPL31P17, NGEF, LOC101928881, SNX5, MGME1,
FRG1CP, ENSG00000291100, LOC101929698, GDF5, LOC124904972, BLCAP, AL109614.1, RNU6ATAC38P, ZMYND8, ENSG00000289848, RNU6-563P, AL121888.2, AC006076.1, GNAS, GRIK1-AS3, ENSG00000237945, ENSG00000249209, RCAN1, B3GALT5, AF064860.1, DSCAM-IT1, ZBTB21, ZNF295-AS1, CECR2, LOC107985532,
IGLV7-43, ENSG00000249590, MTFP1, RNA5SP497, TNRC6B, ENSG00000261202, JTBP1, ENSG00000289160, LOC105377205, ENSG00000272410, ENSG00000289763, VGLL4, LOC105376975, SATB1, UBE2E1, RBMS3, OSBPL10, ZNF860, CLASP2, ACVR2B, ACVR2B-AS1, ENSG00000289169, AC009743.1, ENSG00000271192, CCRL2,
CCR5AS, MIR4443, NME6, ENSG00000289043, IP6K1, CISH, MAPKAPK3, IQCF2, GNL3, ARHGEF3, PTPRG, ADGRG7, CIP2A, DZIP3, SLC49A4, HSPBAP1, LOC124906340, ALG1L2, MSL2, ENSG00000214283, FAIM, RNF7, ENSG00000285558, SERP1, SELENOT,
ENSG00000290079, PLCH1, AC084036.1, ENSG00000240875, TNIK, LOC102724479, ZMAT3, NMRAL2P, ETV5, BCL6, ENSG00000289331, ENSG00000290021, UTS2B, CPN2, RNU6-1101P, ENSG00000224614, ENSG00000232065, LRCH3, HTT, HTT-AS, TLR1, CRACD, RUFY3, NAAA, MRPL1,
FRAS1, LEF1-AS1, AC093916.1, ENSG00000145391, ENSG00000249741, GUSBP5, LSM6, RNU6-1196P, CTSO, LINC02174, SPATA4, ENSG00000177822, CYP4V2, FLJ38576, SLC1A3, PRKAA1, ENSG00000288911, C7, ENSG00000248652, ENSG00000269961, LOC124900198, RN7SL208P, TBCA, ARSK, SKIC3,
LMNB1, LMNB1-DT, SEC24A, SAR1B, ENSG00000280987, SNHG4, PWWP2A, SLU7, B4GALT7, MGAT4B, ENSG00000217746, SLC35B3, ENSG00000285219, TMEM14C, SMIM13, PHACTR1, ENSG00000280443, ENSG00000220748, H2BC4, ENSG00000291336, H4C4, H4C5, H3C6, LOC101928743, PPP1R18,
SFTA2, ENSG00000233529, FGD2, ENSG00000237947, RCAN2, RN7SKP116, ELOVL5, ZNF451, KHDC1, IBTK, PNRC1, MAP3K7, UFL1, ENSG00000233797, LINC02541, MARCKS, RWDD1, ENSG00000289304, SLC18B1, TBPL1, HEBP2, ENSG00000215878, HIVEP2, ENSG00000232618, LRP11,
MTHFD1L, RGS17, LOC154449, FAM120B, DLL1, TNRC18, AC092171.4, ENSG00000290091, AC006483.2, ETV1, IGF2BP3, AC003093.1, HOXA3, HOXA-AS3, HOXA7, MIR196B, HOXA10, HOXA10-HOXA9, ENSG00000227014, AC007349.1, STARD3NL, ENSG00000225992, TRGV1, GLI3, PPIA,
IKZF1, ENSG00000287815, GTF2IRD1, GNAI1, CYP51A1, CYP51A1-AS1, SGCE, BAIAP2L1, KPNA7, PDAP1, BUD31, PRKRIP1, ENSG00000289956, ENSG00000242154, HBP1, CTTNBP2, AHCYL2, FAM131B-AS2, CNTNAP2, ENSG00000288985, MYOM2, ENSG00000253262, TRMT9B, MTUS1, INTS10,
XPO7, BIN3, LOC105379321, TNFRSF10B, AC124067.4, LETM2, ADAM9, ENSG00000254067, ANK1, ENSG00000289514, SLC20A2, ENSG00000279881, SNAI2, ENSG00000288761, LOC105375840, ASPH, LACTB2, XKR9, ENSG00000285579, ZNF704, LOC105375924, ZFPM2, ANGPT1, AC091010.1, SACK1A,
ENSG00000253258, PTK2, LURAP1L-AS1, MLLT3, UBE2R2-AS1, ENSG00000227383, ENSG00000288771, AGTPBP1, SLC44A1, KIAA1958, ENSG00000230185, MAPKAP1, ENSG00000234771, LINC01503, AL353803.2, ENSG00000289933, ENSG00000289000, FUT7, TBL1X, AP1S2, ENSG00000289237, SCML1, CASK, RPSAP61, PLP2,
TSR2, CITED1, SMARCA1, GPC3-AS1, MIR3202-1, MIR3202-2
